Gene set: kaiso
Species: Homo sapiens
Database: Harmonizome dataset GeneRIF Biological Term Annotations
Set type: biological term
Association: gene-biological term associations from literature-supported statements describing functions of genes
Measurement: association by literature curation

Genes (8):
CBFA2T3 ZBTB33 CTNNB1 CTNND1 RAPSN CCND1 WNT3A MMP7
